SW948
Homo sapiens, Harmonizome dataset DepMap CRISPR Gene Dependency

Link: https://depmap.org/portal/cell_line/ACH-000680
Set type: cell line
Association: gene-cell line associations by sensitivity of cell line to gene knockdown
Measurement: relative cell proliferation

Genes (1088):
APOO RYR3 PRR5 PGPEP1L CAPN2 ITPRID1 ADAM18 C4orf36 ALOX5AP MDH1B UMODL1 ASTN2 ABCB6 LHPP MCOLN1 ACOX3 IGIP PHF20L1 ZNF202 OR6S1 ARMC9 PLA2G4C RUFY3 SPEG C9orf50
CGREF1 ZNF845 GJC2 NUTM1 B3GALT4 TGM4 GPR35 SNX33 BCO2 ATRNL1 GPR156 OR13G1 PER1 MBNL2 SLC27A1 MAMDC4 NLRC4 RSPO2 ITIH2 RSPH1 TMEM108 OXTR ZNF445 LONP2 TNFRSF11A
ZNF579 HHIPL1 RBM15B FREM1 MEST AIM2 STAG3 CFAP46 TMEM202 IGSF21 KIF12 HRH1 FSCN3 TRIQK SSUH2 CCDC3 ZNF257 MCF2L2 TRIM69 FGF14 SPANXB1 SP8 TMEM39B PRTFDC1 QPCT
DIAPH2 IGFL4 LIMA1 TEX2 ACE2 ANKZF1 LAPTM5 MC2R PWWP3B SQOR ADPRH OR51L1 CACNA1D UBTD2 CTSH ROPN1B WDFY3 LRRC36 FHIP1B TMCC3 VAV2 TIPE3 ERCC8 SLC48A1 CAPN7
PDCD4 SHTN1 ZNF496 CRY1 AKR1C2 SPATA12 SOCS2 UTS2R SLC12A4 ACSS1 FSCN1 LRRC10 PRDM8 TMEM132A ACAD10 ZSWIM1 CLHC1 PML TBC1D24 DHDH FOXG1 ARC XDH ZIC3 RELN
LMAN1L GRB14 LRGUK GBP6 EMB MYH3 MAZ SEMA5A ZNF341 CYP17A1 HERC5 C8orf74 LIMS2 RHBDD3 LAMP5 OR51B5 ZNF343 SUSD6 GALNTL5 KLHL29 DUSP14 GOLM1 USP26 LDLRAD1 FRK
CNTN4 SH2D4B MIEF1 PTGR3 HOXD8 ZNF875 FGF22 DDR1 SYNE1 EPGN ILRUN STK31 NPHS1 CLEC4E AGBL4 TAAR1 COL6A2 AXDND1 DHX34 KRT6C DZIP1L PLD1 ST8SIA1 HSPA12A C19orf44
PAEP GRK5 GUSB AKAP14 DGUOK GPR141 POLM LIAT1 LRRC20 GATD1 IL23R RPS6KA2 OR8B3 ADCY5 EVPLL ADCK2 STX2 SLAMF8 GHRL KANK3 KLRG1 HIBCH NPPC TMEM86B BST2
ROCK2 OR6K2 CCDC182 GJB6 IFNA6 SLC12A9 TMPRSS6 REPS2 GALC LCE1D DEFB126 NUDT3 FGFBP3 POPDC1 CD160 PIPOX HTR3A EZH1 SLAMF9 DSG1 UBR7 CMKLR2 ANHX C2orf80 CD80
CHKB AWAT2 ARRB1 NFX1 UPK1B SPATA33 CRB2 NMRK1 TBXA2R ST7 UMOD VWA2 USP21 ETFRF1 ARHGAP30 SAPCD1 OR51G2 CRIP3 TTLL1 TRIM29 BANK1 PM20D2 SNX30 RNF111 ZNF543
DLGAP4 DOC2A IL17B NPY5R OR5A1 SLC25A47 SNTG2 CSNK1G2 CBLB FSTL5 SLCO6A1 PRDM6 KCNT1 MINPP1 ZNF668 ASB14 ANKRD6 BMP8B CSF3 ESRRB ZNF157 RPRM GPATCH2L SLC16A14 CNFN
GALNT7 NMUR2 IGF2R UPRT TWF2 UBL4A SOX17 ROBO2 DCBLD2 CPB1 TTC21A TGFA PIP5K1B JRKL PIK3R3 PURG BNIP3L OSGIN2 LGALS1 PRSS27 SEC14L4 KIF6 KPNA7 QTGAL PTPRA
PRRT4 THRB CSF2RB CA7 OR1K1 CRISPLD2 CPNE9 NCBP3 NMUR1 EPHA10 CDH19 TRIM2 SNX22 ZNF621 CDADC1 RS1 RNF10 CNKSR1 MEI1 HSPB8 AVPR2 GRXCR2 SIGLEC6 MROH9 SDS
ZNF562 CHRND MANBAL ABCA3 LAMB3 UBOX5 KCNT2 NAP1L5 SOBP LRRFIP1 KIF3B NOXO1 FEM1B ADRA1A FRMPD4 PATE4 CST4 SLC7A8 NECTIN2 HID1 B3GNT9 DYNLT3 STC2 PHETA1 RHPN2
CASTOR1 CLOCK STYXL2 RTP3 MTF2 SOCS4 HSPA6 RAET1L MAP3K5 RAMP2 USF1 STX1B PTPRN NRG2 SNX17 STEAP1B TOR1AIP2 USH2A TST TMEM35A TMEM150C RABGAP1L EEPD1 GDF6 CDC50B
WBP1L TLDC2 FOXQ1 MDGA1 SLC25A2 SEZ6L2 GALNT9 CTXN2 CHIC2 GPR20 MAPKBP1 METTL8 ALKBH6 ARHGAP20 KIAA1549 MAGEB4 FABP12 TMUB1 TMC6 NID1 LGALS9C FXYD1 NUAK1 METTL25 ADGRL4
CRHR1 SHPK TET2 TEX44 SLC18B1 TMEM240 CD69 SKOR1 NOX5 ABI3BP MAGEB2 ZNF251 CATSPERB SHISA2 DHX58 PABIR3 FAM234A PAQR4 PPP1R1C SPATA31E1 ASB16 ADAMTS3 ASIC5 MYO18A SLC6A13
MYH11 PAK4 NCKIPSD BEX5 RBPMS2 GAS7 SLC60A1 FBXL6 TIPE2 ZNF536 CPS1 POPDC3 ECM2 IL4 GPR143 LGALS8 CPNE2 CCL18 TIMP2 COXFA4L2 PODNL1 PLCD4 ABCB1 PLAAT3 PANX2
KCNQ4 GLB1L LDB3 LGR6 DBNDD2 CACNA1F CDC42EP4 NXPH2 DOK6 ZC2HC1C MUC17 REG1A MOS CCDC150 CAPN6 SLC28A2 HCFC2 MADD RAP2C LAMP2 FBXO33 PTPRZ1 ZFAND4 EME2 TMEM268
PLS1 BGLAP BDKRB2 SLC9A9 ZNF132 CXCL13 TAOK3 CNRIP1 DRD1 PITPNM3 ENTREP3 GYS2 CLEC7A DMRT3 ZNF347 ALOXE3 H2BC1 MICA MATK ADGRD1 ZNF211 ELF5 C1orf21 SLC17A4 GP1BB
DUSP28 INSL5 TOMM20L BTBD9 FBLN2 TFE3 C1orf53 ARHGAP36 LAMC3 KCNJ11 COL10A1 SLC15A2 CEP295NL TOP3B SLC2A7 TBC1D8 STX7 SFXN5 NEIL1 CHSY3 TSSK3 LMNB1 MOXD1 ASCL5 PLAC9
ADNP2 FASTK CABCOCO1 STK26 ARHGEF38 SV2B IRS4 PEPD KIF13A C11orf16 SWSAP1 SCG2 MEX3A OR2AP1 KCNK9 USP33 LYPD5 STK36 MAN1C1 GPR173 CDK17 RTL10 FAM131C C1orf226 PLA2G12B
GPR32 PNPLA7 SRRM5 CD300A PDLIM5 KCNN3 CRYAA SPOP ZNF112 CALB2 HIC1 IER3 HNF1A HMSD VAT1L SLC27A3 NID2 HILPDA CLPSL1 CDHR2 MSX1 HRH3 G0S2 BIVM RFX3
CEP128 DMP1 RAP1GAP2 COL5A1 FAM162A C17orf67 FXYD2 PORCN DMD C4orf33 TGFB2 TMEM106C RASGRP3 PDIA4 ZNF653 XCL2 VAX2 RCHY1 CFAP157 TAX1BP3 CACNB2 GPR132 RABL3 LYLDT1 PCDHA11
TMC8 ZMAT3 AREG ACOT13 FAM53B BDKRB1 CANT1 LTK SLC37A3 NLRP2 ODAD2 TMEM255B NUDT13 TSC22D1 CHRDL2 EGR2 ANO3 ORAI2 NLGN3 ZNF726 ARMCX2 TFCP2L1 TRAPPC6A MAP1A EPHB4
S100Z NUFIP2 KCND2 MINAR1 MTUS2 ZNF133 DACH1 SLC66A3 PRG4 SLC71A2 HYCC1 MFAP3 APOE IL13RA2 APH1A FBXO41 TSTD2 DHRS4L2 AKTIP CDC42EP5 SLC4A5 ARAP1 PRKAR2B TMEFF2 BMX
ZNF432 RABL6 FAM184B FOXJ1 OFD1 F5 R3HCC1L DLX1 TAF1L PLCL1 SCOC SPHKAP XK FZD6 NOG BTBD17 ZNF800 STOX1 MS4A13 DEFA6 CDK16 PODN BEND2 HSD17B14 IL1B
COL5A2 PNPLA2 COL6A3 PTGER1 FN1 KCNA2 TMEM216 GPBP1L1 IRGM LCLAT1 FOXK2 OGFR RFX5 IHH SMYD4 B3GALNT1 TPH1 PAK3 TBC1D10A D2HGDH ZNF623 ABCA7 MGAM CHRDL1 UNCX
POFUT4 SLC10A3 CYSTM1 ZNF80 OR10H2 DNAH2 DNAI4 DNAJB2 GP9 STPG4 DNAI2 GOLT1A VWA8 SAMD13 LRRC75B RECQL5 RAB38 ASB4 TNFSF11 FERMT3 IRF3 DYRK1B H3-4 HOXA1 STARD10
KIFC2 ZC4H2 SPATC1 DIRAS1 ZFAND2B DMRTC2 PPARD SCGB3A1 DCBLD1 MAK CTRL PADI3 CYP20A1 BPHL SGK2 CUZD1 KRTCAP2 CRTC2 FBXO32 XPC USP12 GRHPR UGT3A2 MOSMO RASGEF1A
TIRAP SPMAP2 AIRE ZNF563 CCDC14 PITPNC1 AZU1 TPRN DAAM1 PMFBP1 HNRNPA0 CLCA2 MPIG6B ABLIM2 WDR83OS SLC25A30 RTBDN MSI1 OXT MAB21L4 URAD GRIN3A IDH2 AOC3 COMMD6
CX3CL1 CDH23 LMTK2 MPP2 ZFHX3 TENT5D OR7A5 CBX6 GCG GABRA3 OR10C1 TSPAN9 RABAC1 SLC30A7 ANO5 HOXB3 AKAP4 TRMT1 PMP2 TEAD4 SH3TC1 TBXT CLDN11 OR13J1 CYBRD1
STK32A ING2 ZNF587 MAPDA TNFRSF13C SMIM5 NNT SLC8A2 CFAP206 ACP7 RNF139 KPRP GPX1 SUGP2 RCBTB1 GLYATL2 GSPT2 RALA ZDHHC11 SLC18A3 GALE ITM2B DYRK2 NEU3 NICN1
CXCL12 PREX2 HEG1 PPP1R42 TECPR1 HPS4 SPTBN4 POMT2 RSRP1 ZBTB12 ABCA12 DNAJC10 PHF2 ZNF660 KIF1A PRR23A PRPH KRT2 SCN2B CAPS BST1 RAPSN CARF CIDEC IGF2BP2
SLC30A4 LRRTM1 USP47 MECP2 PCDHB3 SLITRK4 CLU SLC29A4 LRRC2 AMFR ZNF589 TAB1 UCP2 FUOM LINGO4 TMEM59 SYCP2L CRYZL1 ERICH4 EIF4E3 SCNN1D DAW1 NDRG1 GATM NDUFS3
ARHGAP12 HNRNPH2 MANF OR8D4 TNFAIP8 KCTD19 BCL3 ACSM5 ZNF25 KLLN SLC25A22 SMIM29 OR2A12 GPR83 RAB39B CEACAM6 SHROOM3 SELE CAMK2D ZNF346 MLN STPG3 SCGB1D4 TMEM14A VSIG8
WFDC6 IL22 HOXC8 ZNF141 OR4C13 KPLCE RGS12 GLT1D1 COL20A1 SPINK2 MAS1 SCGB1A1 APAF1 ZNF688 ZFHX2 GPX6 PKIG TXNRD2 SPCS1 GPR151 FZD2 LRATD2 DMRT2 NCF4 KLRB1
EFS BEND5 ZNF79 PLOD1 ADAM20 ALDH8A1 DYNLL2 METTL21A MMP16 KAT6B CCR3 GRAMD2B OR2W1 DNAJC4 PRAP1 UQCC4 RNF115 CTRB2 CD9 FASLG CES5A TBX18 MBLAC1 SYT8 KHNYN
COLQ TACR1 SPMIP6 TFF3 SH3BP5 MYF6 SERPINA3 CFAP299 KCNJ4 CMPK2 PEAR1 KRTAP12-1 DGKE SUB1 PRCD SCRT1 EHBP1 CENPQ OR51I1 ASPA NECAB2 TUBAL3 PKP1 CTSZ SEPTIN11
OR2H1 H2AP SHC1 ERN2 PXDN KCNE5 PPFIBP1 ART4 ALG10B CCDC71L PLEK2 C5AR2 HYLS1 PAWR LY75 C21orf58 SLC16A2 NHERF1 ARHGEF28 GSTP1 HS3ST4 OLFML1 GCFC2 GIGYF1 SOS2
SLC7A4 CIB2 SH3RF1 SLC31A2 LENG9 TACSTD2 USP40 FZD3 MARVELD3 INPP5K CIAO2A ITGA9 ZSCAN32 DDRGK1 GALNT12 GRID2IP PSKH2 CADM3 FUCA2 PROSER2 GPA33 MACIR ACOX2 TPP1 PVR
RHOF STAC2 DRG1 BRAP PJA1 MT1X DIABLO SCHIP1 ABCC12 SERPINF2 BCAM ADGRF3 GOLIM4 CSRNP2 DALRD3 CASP7 MTIF2 CYP11A1 FGF17 SDF2 TMEM233 TCF15 CD4 SCG5 ZXDC
CS FCN1 OAS3 POU4F1 CRYBB2 RND2 TAB3 KMT5B PLA2G2A ATP5MC3 GSDMB HAPLN2 CSRP3 SARAF TP53I3 MAF KRTAP10-1 PLCL2 OR52N5 IFNL2 AHNAK2 HAVCR2 RETSAT GEM ATP10A
FAM120AOS NUDT16L1 ABTB1 SCARB1 GNPDA1 CDX2 BBS4 ZDHHC24 CYP4F11 SLAMF6 CACNA1H GPR155 MFNG
